# protein heterooligomerization

Organism: Mus musculus
Source: miEAA, miRPathDB GO Biological process mature

microRNAs (3):
- mmu-miR-1897-5p
- mmu-miR-211-5p
- mmu-miR-378b
